Gene list: deaminase activity
Species: Homo sapiens
Database: Harmonizome dataset GO Molecular Function Annotations 2023
Description: Catalysis of the removal of an amino group from a substrate, producing ammonia (NH3). (Gene Ontology, GO_0019239)
Link: http://amigo.geneontology.org/amigo/term/GO:0019239
Set type: molecular function
Association: gene-molecular function associations from curated gene annotations
Measurement: association by literature curation

Genes (21):
ADA, AICDA, RIDA, CDADC1, GNPDA1, APOBEC2, TADA2A, APOBEC3D, APOBEC3F, APOBEC3B, APOBEC3H, APOBEC3C, APOBEC3A, APOBEC3G, GNPDA2, ADARB2, CDA, APOBEC1, SLC25A16, MAPDA, LACC1
